Hypernatremia
Homo sapiens, Rat Genome Database disease ontology annotations

Excessive amount of sodium in the blood. (Dorland, 27th ed)

Identifier: DOID:9005253
Synonyms: Hypernatremias
Parent terms: is a Water-Electrolyte Imbalance
Evidence codes: EXP inferred from experiment; IAGP association of genotype and phenotype

Genes annotated directly (7):
- SLC5A1 (solute carrier family 5 member 1): IAGP from ClinVar PMID:25741868
- GRIN2B (glutamate ionotropic receptor NMDA type subunit 2B): IAGP from ClinVar PMID:23020937
- CA5A (carbonic anhydrase 5A): IAGP from ClinVar PMID:25741868
- MAGEL2 (MAGE family member L2): IAGP from ClinVar PMID:25473036; IAGP from ClinVar PMID:25741868
- POMC (proopiomelanocortin): EXP from CTD PMID:10100081
- KAT6B (lysine acetyltransferase 6B): IAGP from ClinVar PMID:22265014
- ZIC2 (Zic family zinc finger 2): IAGP from ClinVar PMID:22859937
